Organism: Sus scrofa
Source: Gene Ontology annotations
Aspect: biological process
Evidence codes: IEA electronic annotation; ISS sequence or structural similarity

Genes annotated directly (1):
- PTN (pleiotrophin): involved in, ISS; IEA

Genes annotated directly: involved in, IEA (6):
EDN2, F2RL1, F7, MDK, XCL1, ZNF580

Further genes annotated to more specific terms (41):
- IL23A (interleukin 23 subunit alpha)
- OXSR1 (oxidative stress responsive kinase 1)
- PERP (p53 apoptosis effector related to PMP22)
- CCR6 (C-C motif chemokine receptor 6)
- PTK2B (protein tyrosine kinase 2 beta)
- MOSPD2 (motile sperm domain containing 2)
- CCL3L1 (chemokine (C-C motif) ligand 3-like 1)
- CREB3 (cAMP responsive element binding protein 3)
- C3AR1 (complement C3a receptor 1)
- LOC110260995 (C-X-C motif chemokine 17-like)
- CX3CR1 (C-X3-C motif chemokine receptor 1)
- ADAM17 (ADAM metallopeptidase domain 17)
- VEGFD (vascular endothelial growth factor D)
- CALR (calreticulin)
- S100A14 (S100 calcium binding protein A14)
- LOC100737180 (C-X-C motif chemokine 17)
- PGF (placental growth factor)
- CD74 (CD74 molecule)
- WNT5A (Wnt family member 5A)
- AKIRIN1 (akirin 1)
- SERPINE1 (serpin family E member 1)
- VEGFA (vascular endothelial growth factor A)
- VEGFC (vascular endothelial growth factor C)
- WNK1 (WNK lysine deficient protein kinase 1)
- CCR1 (C-C motif chemokine receptor 1)
- MCU (mitochondrial calcium uniporter)
- CMKLR1 (chemerin chemokine-like receptor 1)
- CCL19 (C-C motif chemokine ligand 19)
- GAS6 (growth arrest specific 6)
- TNFSF18 (TNF superfamily member 18)
- CSF1 (colony stimulating factor 1)
- VEGFB (vascular endothelial growth factor B)
- CXCL12 (C-X-C motif chemokine ligand 12)
- C5AR1 (complement C5a receptor 1)
- MSTN (myostatin)
- ADAM10 (ADAM metallopeptidase domain 10)
- FGD4 (FYVE, RhoGEF and PH domain containing 4)
- CCR2 (C-C motif chemokine receptor 2)
- AIF1 (allograft inflammatory factor 1)
- RARRES2 (retinoic acid receptor responder 2)
- IL12A (interleukin 12A)

GO term: positive regulation of leukocyte chemotaxis
Any process that activates or increases the frequency, rate, or extent of leukocyte chemotaxis.
Identifier: GO:0002690
Synonyms: positive regulation of immune cell chemotaxis; positive regulation of leucocyte chemotaxis; up regulation of leukocyte chemotaxis; up-regulation of leukocyte chemotaxis; upregulation of leukocyte chemotaxis
Parent terms: is a positive regulation of leukocyte migration; is a regulation of leukocyte chemotaxis; is a positive regulation of chemotaxis
Regulates: positively regulates leukocyte chemotaxis
Child terms with annotated genes: positive regulation of macrophage chemotaxis (11); positive regulation of mast cell chemotaxis (5); positive regulation of granulocyte chemotaxis (12); positive regulation of monocyte chemotaxis (11); positive regulation of lymphocyte chemotaxis (9); positive regulation of dendritic cell chemotaxis (4)
